# GO0006612 protein targeting to membrane

Organism: Homo sapiens
Source: miEAA, miRWalk GO mature

microRNAs (29):
hsa-miR-218-5p, hsa-miR-1260b, hsa-miR-93-3p, hsa-miR-3200-3p, hsa-miR-33a-5p, hsa-miR-296-3p, hsa-miR-331-3p, hsa-miR-30a-5p, hsa-miR-15a-5p, hsa-miR-769-5p, hsa-miR-155-5p, hsa-miR-484, hsa-miR-192-5p, hsa-miR-10a-5p, hsa-miR-124-3p, hsa-miR-21-5p, hsa-miR-877-3p, hsa-miR-26b-5p, hsa-miR-505-5p, hsa-miR-483-3p, hsa-let-7a-5p, hsa-miR-130b-3p, hsa-miR-92a-3p, hsa-miR-30c-2-3p, hsa-miR-93-5p,
hsa-miR-26a-5p, hsa-miR-766-3p, hsa-miR-186-5p, hsa-miR-103a-3p
